Organism: Schizosaccharomyces pombe
Source: PomBase single-locus phenotype annotations

Genes whose perturbation gives this phenotype (1):
- sgo1 (shugoshin Sgo1): sgo1-VE (amino_acid_mutation, Not assayed or wild type, Co-immunoprecipitation experiment) PMID:18716626

Phenotype: decreased protein localization to pericentromeric region during meiosis I
A cell phenotype observed during the first meiotic nuclear division in which the localization of a protein to chromatin at the pericentromeric regions is decreased.
Identifier: FYPO:0007993
Parent terms: is a abnormal protein localization to centromere during meiotic cell cycle
